Organism: Rattus norvegicus
Source: Gene Ontology annotations
Aspect: biological process
Evidence codes: IEA electronic annotation; ISO sequence orthology; ISS sequence or structural similarity

Genes annotated directly (2):
- Il17d (interleukin 17D): involved in, ISO
- Hspa9 (heat shock protein family A (Hsp70) member 9): involved in, ISS; IEA; ISO

Further genes annotated to more specific terms (127):
- Adipoq (adiponectin, C1Q and collagen domain containing)
- Anxa1 (annexin A1)
- Apcs (amyloid P component, serum)
- Ascl2 (achaete-scute family bHLH transcription factor 2)
- Bcl6 (BCL6, transcription repressor)
- Bmp4 (bone morphogenetic protein 4)
- C1qc (complement C1q C chain)
- Calca (calcitonin-related polypeptide alpha)
- Cbfb (core-binding factor subunit beta)
- Ccl3 (C-C motif chemokine ligand 3)
- Cd44 (CD44 molecule)
- Cd69 (Cd69 molecule)
- Cd74 (CD74 molecule)
- Cdk6 (cyclin-dependent kinase 6)
- Cdkn2a (cyclin-dependent kinase inhibitor 2A)
- Ceacam1 (CEA cell adhesion molecule 1)
- Cldn18 (claudin 18)
- Clec12a (C-type lectin domain family 12, member A)
- Clec2d (C-type lectin domain family 2, member D)
- Ctla4 (cytotoxic T-lymphocyte-associated protein 4)
- Ctnnb1 (catenin beta 1)
- Cul4a (cullin 4A)
- Dtx1 (deltex E3 ubiquitin ligase 1)
- Erbb2 (erb-b2 receptor tyrosine kinase 2)
- Erfe (erythroferrone)
- Fbn1 (fibrillin 1)
- Fbxo7 (F-box protein 7)
- Fbxw7 (F-box and WD repeat domain containing 7)
- Fgl2 (fibrinogen-like 2)
- Flt3 (Fms related receptor tyrosine kinase 3)
- Foxj1 (forkhead box J1)
- Foxp3 (forkhead box P3)
- Fstl3 (follistatin like 3)
- Gata2 (GATA binding protein 2)
- Gli3 (GLI family zinc finger 3)
- Gpr137b (G protein-coupled receptor 137B)
- Gpr55 (G protein-coupled receptor 55)
- Gpr68 (G protein-coupled receptor 68)
- Hlx (H2.0-like homeobox)
- Hmgb1 (high mobility group box 1)
- Hmgb3 (high mobility group box 3)
- Hoxa7 (homeobox A7)
- Hspb1 (heat shock protein family B (small) member 1)
- Id2 (inhibitor of DNA binding 2)
- Ifnb1 (interferon beta 1)
- Ifng (interferon gamma)
- Ifnl1 (interferon, lambda 1)
- Ihh (Indian hedgehog signaling molecule)
- Il2 (interleukin 2)
- Il4 (interleukin 4)
- Il4r (interleukin 4 receptor)
- Inpp4b (inositol polyphosphate-4-phosphatase type II B)
- Inpp5d (inositol polyphosphate-5-phosphatase D)
- Irf1 (interferon regulatory factor 1)
- Irgm (immunity-related GTPase M)
- Jak3 (Janus kinase 3)
- Lag3 (lymphocyte activating 3)
- Lgals1 (galectin 1)
- Lilrb4 (leukocyte immunoglobulin like receptor B4)
- LOC134485743 (peptidoglycan recognition protein 3-like)
- Loxl3 (lysyl oxidase-like 3)
- Lrrc17 (leucine rich repeat containing 17)
- Lyn (LYN proto-oncogene, Src family tyrosine kinase)
- Mafb (MAF bZIP transcription factor B)
- Mdk (midkine)
- Mir125b1 (microRNA 125b-1)
- Mir125b2 (microRNA 125b-2)
- Mir21 (microRNA 21)
- Mir221 (microRNA 221)
- Mir222 (microRNA 222)
- Mir30b (microRNA 30b)
- Myc (MYC proto-oncogene, bHLH transcription factor)
- Nf1 (neurofibromin 1)
- Nfkbid (NFKB inhibitor delta)
- Nme1 (NME/NM23 nucleoside diphosphate kinase 1)
- Nme2 (NME/NM23 nucleoside diphosphate kinase 2)
- Nrarp (Notch-regulated ankyrin repeat protein)
- Pf4 (platelet factor 4)
- Pglyrp1 (peptidoglycan recognition protein 1)
- Pglyrp2 (peptidoglycan recognition protein 2)
- Pglyrp3 (peptidoglycan recognition protein 3)
- Pglyrp4 (peptidoglycan recognition protein 4)
- Pias3 (protein inhibitor of activated STAT, 3)
- Pik3r1 (phosphoinositide-3-kinase regulatory subunit 1)
- Pilrb1 (paired immunoglobin-like type 2 receptor beta 1)
- Pirb (paired Ig-like receptor B)
- Prdm16 (PR/SET domain 16)
- Prdx2 (peroxiredoxin 2)
- Ptpn2 (protein tyrosine phosphatase, non-receptor type 2)
- Qki (QKI, KH domain containing RNA binding)
- Rab44 (RAB44, member RAS oncogene family)
- Rag2 (recombination activating 2)
- Rara (retinoic acid receptor, alpha)
- Rc3h1 (ring finger and CCCH-type domains 1)
- Rc3h2 (ring finger and CCCH-type domains 2)
- RT1-M3-1 (RT1 class Ib, locus M3, gene 1)
- Runx1 (RUNX family transcription factor 1)
- Runx3 (RUNX family transcription factor 3)
- Sfrp1 (secreted frizzled-related protein 1)
- Shh (sonic hedgehog signaling molecule)
- Slc4a2 (solute carrier family 4 member 2)
- Smad7 (SMAD family member 7)
- Socs1 (suppressor of cytokine signaling 1)
- Socs5 (suppressor of cytokine signaling 5)
- Stac2 (SH3 and cysteine rich domain 2)
- Stat5a (signal transducer and activator of transcription 5A)
- Taok3 (TAO kinase 3)
- Tbx21 (T-box transcription factor 21)
- Thoc5 (THO complex subunit 5)
- Tjp2 (tight junction protein 2)
- Tmem131l (transmembrane 131 like)
- Tmem176a (transmembrane protein 176A)
- Tmem176b (transmembrane protein 176B)
- Tmem178a (transmembrane protein 178A)
- Tnfaip6 (TNF alpha induced protein 6)
- Tnfrsf11b (TNF receptor superfamily member 11B)
- Tnfsf18 (TNF superfamily member 18)
- Tnfsf4 (TNF superfamily member 4)
- Tob2 (transducer of ERBB2, 2)
- Trib1 (tribbles pseudokinase 1)
- Tsc22d1 (TSC22 domain family, member 1)
- Ubash3b (ubiquitin associated and SH3 domain containing, B)
- Zbtb46 (zinc finger and BTB domain containing 46)
- Zbtb7b (zinc finger and BTB domain containing 7B)
- Zc3h12a (zinc finger CCCH type containing 12A)
- Zc3h8 (zinc finger CCCH type containing 8)
- Zfpm1 (zinc finger protein, multitype 1)

GO term: negative regulation of hemopoiesis
Any process that stops, prevents or reduces the frequency, rate or extent of hemopoiesis.
Identifier: GO:1903707
Synonyms: down regulation of blood cell biosynthesis; down regulation of blood cell formation; down regulation of haemopoiesis; down regulation of hematopoiesis; down regulation of hemopoiesis; down-regulation of blood cell biosynthesis
Parent terms: is a negative regulation of immune system process; is a negative regulation of cell development; is a negative regulation of multicellular organismal process; is a regulation of hemopoiesis
Regulates: negatively regulates hemopoiesis
Child terms with annotated genes: negative regulation of hematopoietic stem cell proliferation (4); negative regulation of leukocyte differentiation (123)
